Pbxip1 (pre B cell leukemia transcription factor interacting protein 1)
Mus musculus, RegNetwork

Targets (1):
- Med30 (mediator complex subunit 30)
